# cell migration involved in sprouting angiogenesis (GO:0002042)

Organism: Danio rerio
Source: FishEnrichr library GO Biological Process GeneRIF Predicted zscore
Set type: genes predicted for the term from their co-expression with genes already linked to it

Genes (76):
homer1b slc8a4a msi2b ldb2a nsmfb stmn4 mul2 sim1a nsfa zic3 scube1 tmem41b tie1 foxo6a mycbp2 atp6v1h atp6v0cb ntrk2b abrab nr5a1a spred2b mapk8b slit2 foxo6b asic1a
ifng1r pcdh15a per2 fosab cnr1 mtf1 spon1b ly86 atp6v1b2b cyp21a2 kidins220b dner olfm1a atp6v1aa ndr2 cdk5r1b hdac9b pcdh19 mef2cb cds2 clstn1 fosl2 pth4 hsp90aa1.2 slc4a1b
tll1 vamp2 LOC100149700 lurap1 tgfb1a slit1a gcgrb draxina zic2a nr4a3 kif1b npas4l avpr1ab aicda tcf7l2 zic1 elovl4a sox17 hsp70.3 clcn2b neurod1 celf2 elavl4 appa cacna1ab
diras1a
